ATHB-15 (AT1G52150)
Arabidopsis thaliana, AGRIS AtRegNet

Confirmed direct targets, PMID 25533953 (1):
- MYB46 (myb domain protein 46)

Unconfirmed direct targets, activated, PMID 25265867 (1):
- VND7 (vascular related NAC-domain protein 7)
